neuron fate specification (GO:0048665)
Caenorhabditis elegans, WormEnrichr library GO Biological Process AutoRIF

Set type: genes linked to the term through PubMed papers that mention both

Genes (79):
- unc-4 (Homeobox protein unc-4)
- gcy-9 (Receptor-type guanylate cyclase gcy-9)
- ceh-10 (Homeobox protein ceh-10)
- egl-13 (HMG box domain-containing protein;Transcription factor egl-13)
- aha-1 (Aryl hydrocarbon receptor nuclear translocator homolog)
- cnd-1 (Neurogenic differentiation factor 1)
- gcy-33 (Soluble guanylate cyclase gcy-33;guanylate cyclase)
- glr-1 (Glutamate receptor 1)
- gcy-18 (Receptor-type guanylate cyclase gcy-18)
- acr-5 (Acetylcholine receptor subunit alpha-type acr-5)
- lin-12 (lin-12/Notch intracellular domain)
- ttx-1 (Homeobox protein ttx-1)
- ins-33 (INSulin related)
- unc-3 (Transcription factor unc-3)
- cwn-2 (Protein Wnt-2)
- mig-5 (Segment polarity protein dishevelled homolog mig-5)
- ceh-20 (Homeobox protein ceh-20)
- hlh-14 (Helix-loop-helix protein 14)
- bar-1 (Beta-catenin/armadillo-related protein 1)
- ham-2 (Zinc finger protein ham-2)
- unc-47 (Vesicular GABA transporter)
- lag-1 (Suppressor of hairless protein homolog)
- sem-4 (Spalt-like protein sem-4)
- unc-30 (Homeobox domain-containing protein;Homeobox protein unc-30)
- cam-1 (Tyrosine-protein kinase receptor cam-1)
- mab-5 (Homeobox protein mab-5)
- cwn-1 (Protein Wnt-1)
- hlh-17 (Helix-loop-helix protein 17)
- sax-1 (Serine/threonine-protein kinase sax-1)
- unc-53 (Adapter protein unc-53;Calponin-homology (CH) domain-containing protein)
- daf-16 (Forkhead box protein O)
- ins-3 (putative insulin-like peptide beta-type 3)
- lin-26 (Transcription factor lin-26)
- egl-1 (Programmed cell death activator egl-1)
- unc-25 (Glutamate decarboxylase;Glutamate decarboxylase 1)
- egl-5 (Homeobox protein egl-5)
- ceh-14 (LIM/homeobox protein ceh-14)
- lin-18 (Inactive tyrosine-protein kinase RYK)
- cng-3 (Cyclic nucleotide-binding domain-containing protein)
- unc-6 (Netrin unc-6)
- pop-1 (Protein pop-1)
- rnf-1 (RING-type domain-containing protein)
- lin-39 (Homeobox protein lin-39)
- ntc-1 (Nematocin)
- ham-3 (SWI/SNF chromatin-remodeling accessory subunit 1)
- ceh-23 (Homeobox protein ceh-23)
- gcy-31 (Soluble guanylate cyclase gcy-31;guanylate cyclase)
- lin-17 (Frizzled-4)
- ttx-3 (LIM/homeobox protein ttx-3)
- lin-28 (Protein lin-28)
- ces-1 (C2H2-type domain-containing protein)
- lin-44 (Abnormal cell lineage protein 44)
- lin-32 (Protein lin-32)
- tlp-1 (Zinc finger protein tlp-1)
- tbx-2 (T-box protein 2)
- unc-37 (Transcription factor unc-37)
- lin-23 (F-box domain-containing protein;F-box/WD repeat-containing protein lin-23)
- nfya-1 (Nuclear transcription factor Y subunit nfya-1)
- nfyc-1 (Nuclear transcription factor Y subunit nfyc-1)
- wrm-1 (Armadillo repeat-containing protein wrm-1)
- let-23 (Receptor tyrosine-protein kinase let-23;receptor protein-tyrosine kinase)
- ceh-30 (Homeobox protein ceh-30)
- gcy-8 (Receptor-type guanylate cyclase gcy-8)
- ets-5 (ETS domain-containing protein;ETS domain-containing transcription factor ets-5)
- mls-2 (Homeobox protein mls-2)
- lin-3 (EGF-like domain-containing protein;Protein lin-3)
- vab-7 (Homeobox protein vab-7)
- ham-1 (Stork-head box protein ham-1)
- hsp-90 (Heat shock protein 90)
- tra-1 (Sex-determining transformer protein 1)
- plr-1 (putative E3 ubiquitin-protein ligase plr-1)
- egl-46 (Transcription factor egl-46)
- lag-2 (Protein lag-2)
- unc-62 (Homeobox protein unc-62)
- unc-86 (Transcription factor unc-86)
- cye-1 (G1/S-specific cyclin-E)
- ahr-1 (Aryl hydrocarbon receptor protein 1)
- unc-40 (Netrin receptor unc-40)
- nfyb-1 (Nuclear transcription factor Y subunit nfyb-1)
